Organism: Drosophila melanogaster
Source: Gene Ontology annotations
Aspect: biological process
Evidence codes: IBA biological aspect of ancestor; IDA direct assay; IGI genetic interaction; IMP mutant phenotype; IPI physical interaction

Genes annotated directly (8):
- CG12395 (uncharacterized protein): involved in, IBA
- lilli (lilliputian): involved in, IMP PMID:11171404
- Rho1 (Rho1): involved in, IDA PMID:19633175
- CG16719 (uncharacterized protein): involved in, IBA
- IKKepsilon (I-kappaB kinase epsilon): involved in, IPI with spn-F PMID:18796167
- Cp190 (Centrosomal protein 190kD): involved in, IMP PMID:16051175
- sstn (stepping stone): involved in, IGI with Rho1 PMID:25540427
- spir (spire): involved in, IDA PMID:19633175

Further genes annotated to more specific terms (174):
Apc dgt6 Btk Cortactin LRR Fhos Mnat9 tmod spas p38b Mst27D sqh flr RhoGEF2 Whamy Vhl Cdc42 SWIP Fign dgt5 HSPC300 Efa6 step CG33288 nwk
msd1 msps chb gek nod dgt3 Naa20B RhoGEF4 Rhp sti CCDC53 jar cpb mlt WASp spoon Atat CG32066 Rac1 qua Cip4 dgt2 shot if Arpc5
Arfip Strump Abi Hem conu mthl1 sals LamC Lst8 CG6891 bora CG31715 Moe Mhc SCAR ed CG15306 alpha-Spec pbl Abp1 atl Vav Tbcd Src64B fliI
pigs sgg PsGEF Patronin mys Lrrk cher Abl trio Rab5 FAM21 CG7420 shi Gel mwh mad2 pav RhoBTB GMF IFT54 Naus mtm Gbeta13F gish Cyfip
mora tacc Naa20A wac Rok beta-Spec sigmar Pka-C1 Apc2 CG7423 Akap200 RhoGAP15B stai CG10376 Naa80 Exn DAAM RhoGAP68F cta CG32371 Eb1 ncd msd5 CG4230 hep
Cep135 dia CG2955 tum dsx-c73A Kank futsch Alms1a CG43737 Nedd4 cpa mv twf IRSp53 fog ninaC Ggamma1 dar1 CG31730 Atx2 Prm RhoL CG1674 Vrp1 RhoGAP92B
dgt4 CG17816 CG11298 lky CG18190 Mms19 smog mir-1 Crk CG43658 Mgtor Jupiter Rcc1 ena wash PICK1 Tm2 BicD TBPH Rac2 Svil CG9288 Gorab ssh

GO term: regulation of cytoskeleton organization
Any process that modulates the frequency, rate or extent of the formation, arrangement of constituent parts, or disassembly of cytoskeletal structures.
Identifier: GO:0051493
Synonyms: regulation of cytoskeleton organisation
Parent terms: is a regulation of organelle organization
Regulates: regulates cytoskeleton organization
Child terms with annotated genes: regulation of actin cytoskeleton organization (111); negative regulation of cytoskeleton organization (35); positive regulation of cytoskeleton organization (34); regulation of microtubule cytoskeleton organization (60)
